adenylate cyclase-activating G protein-coupled receptor signaling pathway
Homo sapiens, Harmonizome dataset GO Biological Process Annotations 2025

Link: http://amigo.geneontology.org/amigo/term/GO:0007189
Set type: biological process
Association: gene-biological process associations from curated gene annotations
Measurement: association by literature curation

Genes (154):
ABCA1, ADCY1, ADCY10, ADCY2, ADCY4, ADCY5, ADCY6, ADCY7, ADCY8, ADCY9, ADCYAP1, ADCYAP1R1, ADGRB1, ADGRB2, ADGRB3, ADGRD1, ADGRD2, ADGRE1, ADGRE2, ADGRE3, ADGRE5, ADGRF1, ADGRF3, ADGRF4, ADGRF5,
ADGRG1, ADGRG2, ADGRG3, ADGRG4, ADGRG5, ADGRG6, ADGRG7, ADGRL1, ADGRL2, ADGRL3, ADGRL4, ADM, ADM2, ADM5, ADORA2A, ADORA2B, ADRA1A, ADRA1B, ADRA1D, ADRA2A, ADRB1, ADRB2, ADRB3, AKAP6, APP,
C1QTNF1, CALCA, CALCB, CALCR, CALCRL, CHGA, CPAMD8, CRHR1, CXCL10, CXCL11, CXCL9, CXCR3, DGKQ, DRD1, DRD3, DRD5, FFAR4, FSHR, GCGR, GHRH, GHRHR, GIPR, GLP1R, GNA13, GNAL,
GNAQ, GNAS, GNB1, GNG2, GPBAR1, GPER1, GPHA2, GPHB5, GPR101, GPR119, GPR12, GPR157, GPR161, GPR26, GPR3, GPR4, GPR6, GPR61, GPR62, GPR65, GPR78, HTR4, HTR6, HTR7, IAPP,
LHCGR, LPAR1, LPAR2, LPAR3, MAPK7, MC1R, MC2R, MC3R, MC4R, MC5R, OR1G1, OR51E2, OR5AN1, PCDHA4, PCDHA6, PF4, PRKAR1A, PRKAR1B, PRKAR2A, PRKAR2B, PTGER1, PTGER2, PTGER3, PTGER4, PTGFR,
PTGIR, PTH1R, PTHLH, PTRH2, RAMP1, RAMP2, RAMP3, RAPGEF2, RAPGEF3, RXFP1, RXFP2, S1PR1, S1PR2, S1PR3, S1PR4, S1PR5, SCT, SCTR, TAAR1, TAAR5, TAAR6, TAAR9, TBXA2R, TCP11, TSHR,
UCN2, UCN3, VIPR1, VIPR2
